HABP2
Homo sapiens, miEAA, NPInter mature

microRNAs (89):
- hsa-miR-3163
- hsa-miR-29b-1-5p
- hsa-miR-519c-3p
- hsa-miR-622
- hsa-miR-18b-3p
- hsa-miR-624-3p
- hsa-miR-133b
- hsa-miR-423-3p
- hsa-miR-323b-3p
- hsa-miR-410-3p
- hsa-miR-1909-3p
- hsa-miR-4259
- hsa-miR-518d-3p
- hsa-miR-195-3p
- hsa-miR-1287-5p
- hsa-miR-620
- hsa-miR-383-5p
- hsa-miR-18a-3p
- hsa-miR-3128
- hsa-miR-711
- hsa-miR-589-3p
- hsa-miR-4274
- hsa-miR-154-3p
- hsa-miR-892b
- hsa-miR-618
- hsa-miR-1972
- hsa-miR-3169
- hsa-miR-182-3p
- hsa-miR-490-3p
- hsa-miR-1236-3p
- hsa-miR-4270
- hsa-miR-92a-1-5p
- hsa-miR-412-3p
- hsa-miR-4282
- hsa-miR-135a-5p
- hsa-miR-4280
- hsa-miR-138-2-3p
- hsa-miR-892a
- hsa-miR-1260a
- hsa-miR-487a-3p
- hsa-miR-2117
- hsa-miR-302d-3p
- hsa-miR-580-3p
- hsa-miR-522-3p
- hsa-miR-526a-5p
- hsa-miR-302b-3p
- hsa-miR-4273
- hsa-miR-1238-3p
- hsa-miR-2115-3p
- hsa-miR-3140-3p
- hsa-miR-617
- hsa-miR-1270
- hsa-miR-762
- hsa-miR-135b-3p
- hsa-miR-1207-3p
- hsa-miR-221-3p
- hsa-miR-133a-3p
- hsa-miR-31-3p
- hsa-miR-3147
- hsa-miR-548b-3p
- hsa-miR-520c-3p
- hsa-miR-1260b
- hsa-miR-641
- hsa-miR-380-3p
- hsa-miR-181a-2-3p
- hsa-miR-648
- hsa-miR-513a-3p
- hsa-miR-595
- hsa-miR-875-3p
- hsa-miR-519a-3p
- hsa-miR-642a-5p
- hsa-miR-3183
- hsa-miR-943
- hsa-miR-518f-3p
- hsa-miR-922
- hsa-miR-518e-3p
- hsa-miR-523-3p
- hsa-miR-128-3p
- hsa-miR-519b-3p
- hsa-miR-141-3p
- hsa-miR-508-3p
- hsa-miR-555
- hsa-miR-146a-3p
- hsa-miR-664a-3p
- hsa-miR-615-3p
- hsa-miR-626
- hsa-miR-581
- hsa-miR-3153
- hsa-miR-4320
